positive regulation of dopamine receptor signaling pathway
Homo sapiens, Gene Ontology annotations

Any process that activates or increases the frequency, rate or extent of the dopamine receptor protein signaling pathway. A dopamine receptor signaling pathway is the series of molecular signals generated as a consequence of a dopamine receptor binding to one of its physiological ligands.

Identifier: GO:0060161
Synonyms: positive regulation of dopamine receptor signalling pathway
Parent terms: is a positive regulation of G protein-coupled receptor signaling pathway; is a regulation of dopamine receptor signaling pathway
Regulates: positively regulates G protein-coupled dopamine receptor signaling pathway
Child terms with annotated genes: positive regulation of adenylate cyclase-inhibiting dopamine receptor signaling pathway (1)
Aspect: biological process
Evidence codes: IDA direct assay; IMP mutant phenotype; ISS sequence or structural similarity

Genes annotated directly (4):
- CAV2 (caveolin 2): involved in, IMP PMID:15569306
- DRD3 (dopamine receptor D3): involved in, ISS
- LRRK2 (leucine rich repeat kinase 2): involved in, IMP PMID:20659558
- VPS35 (VPS35 retromer complex component): involved in, IDA PMID:27460146

Further genes annotated to more specific terms (1):
PRMT5
